Organism: Homo sapiens
Source: Enrichr library Rummagene signatures
Set type: gene sets mined from supplementary tables of open-access papers
Resource: https://rummagene.com/

Labelled up (1138):
NME4, ARHGAP29, ST3GAL4, APOBEC3B, CLEC14A, SPTLC2, GBP5, EPOR, PI4K2B, PHLPP1, TCF19, ERFE, TPCN1, CD24, CD302, ZC3H12C, MINPP1, LDLRAD4, STIM2, BARD1, SLC15A2, CCDC78, TFR2, RNASE3, MAPKAPK3,
TXNIP, LACTB2, PRDX2, ZNF628, TGFB1, DYNLL1, FRAT2, DOK2, ODF2L, MYLK, ADGRG5, LIMS2, GABARAPL3, LPP, IER3, UROD, MS4A1, DEPP1, HCST, ANO9, TLR6, PTK2, PCBD1, ISG15, FAS,
ARHGAP5, APOBR, TIAM1, LILRA3, TALDO1, CLDN12, RRS1, CSF1, MRPL33, KCTD12, TMEM63B, ARHGEF4, NAMPT, PPP1R14B, GADD45A, TANK, PSTPIP2, C5, RASGRP4, TRIB3, STX11, DNAJB1, MYO1F, SV2A, FBXL15,
SPATC1L, S100A6, NT5C, DPM2, LILRA5, TMEM237, INPP1, SLC16A3, ESAM, SHROOM3, CXCL16, RELL1, WASHC4, FRAT1, TMEM273, ANKLE1, TSPAN9, AREG, ZBTB7A, SPSB2, ENAH, GABARAPL1, SLC30A4, SNX32, DENND3,
RGCC, APCDD1, GEN1, MYBL2, FHDC1, ADARB2, UGT3A2, ITGAX, NFE2, SH3BP1, PANX2, PBX4, HSBP1L1, FAM174B, CD4, TRIM44, RGL1, UFL1, DAPK1, CFD, CEBPB, S1PR2, HEXIM1, DEK, CHST12,
SLC35E3, SNTB1, ANGPTL2, KLF7, SPHK1, THG1L, ATAD2, BRIP1, PXDN, FAM111A, ITGAM, FAM3C, SPACA9, HSPA1B, SETD7, CEACAM6, MGAT4A, DIPK1C, FMNL2, FN3K, LRIG1, LILRB1, NFKBIA, GFUS, BTBD19,
SIGLEC10, OAT, POLR1F, FZD6, PARD3, PCDHGA11, HMOX1, BCL7A, TIAM2, NPL, NPDC1, ZNF471, ANK1, CLEC12A, RXRA, RGS9, TXNRD3, CST3, CHML, AXIN2, S100A9, SLC33A2, RFC5, IER5, ATXN3,
ST3GAL6, HSPE1, RASD1, LCN2, POPDC1, P4HA2, SPRED1, SQSTM1, CEACAM5, ARHGAP18, EVA1B, E2F1, DUSP23, IL18RAP, PAX5, NFATC4, UBAC1, GPR137C, CBX5, TYMP, FNDC3B, ZNF354C, GPR162, CEBPD, ETV5,
SELPLG, GADD45GIP1, HVCN1, KCNN4, PRDM1, AKAP12, BST1, MRC1, FTL, COL9A2, TMEM263, CELSR1, STAMBPL1, COL24A1, FUCA2, NDFIP1, ATP6V0A1, TESC, CCDC57, POLQ, STXBP2, SLC40A1, ANKRD9, PDF, CIDEB,
HGF, KNTC1, CCL5, ETS2, S100A8, SLC6A9, PPP1R16A, ERBB2, NAA80, RGS10, ORAI3, FAM20C, SSX2IP, MSRB1, SLC35C1, GJC2, TEX30, UPP1, EFNB2, LY6E, PPP1R15A, SUSD1, PAXX, CKLF, HAVCR2,
CKB, PLCXD2, NT5E, ZEB1, WDHD1, SMOX, NIPSNAP3A, WDR76, MMP8, ACSF2, LAPTM4B, CD9, PWWP2B, SMC4, HLX, CAMSAP2, ENPP4, KHDC1L, FMNL3, NRGN, TBC1D16, KLF11, MRPL24, GAS2L3, NRP1,
DLL1, IMPA2, FCN2, POGLUT3, OSM, CTSL, VSIG10, PTPN22, SYNGR2, SLC39A3, NBEA, MROH6, SNX10, ATAD5, SLC45A3, TMEM71, CKAP4, PLEK, GNB4, ARL2, CYBRD1, CYRIA, TAL1, DOCK1, DNAJA4,
BCL2A1, PRTN3, EMP2, ABTB3, ITGAL, RYK, LRFN2, RAC3, CTSW, ALG10B, PSG8, SLC29A1, SHCBP1, CDC45, FGR, PPOX, ZCCHC7, NFIX, NPY, SMIM14, ANTKMT, IGLL1, FHIT, RUNX2, VAT1,
METRN, RHCE, FAM135A, ADGRG3, PIP4K2C, HSPA1L, SMC6, FZD8, PPFIBP1, ADM, EIF4EBP1, NIBAN3, SLAMF7, ITGA2B, AGPAT2, MFSD2A, BCL9L, BTBD3, ERN1, ATF3, GRAP2, HELLS, BMP2, LRRC61, SNAPC2,
HGSNAT, ACBD7, USP49, TPI1, CYB561, MCUB, RBL1, PYHIN1, ZFP36, ADGRG1, TGFBR3, CEBPE, PHF13, SLC15A3, SMC1B, MKI67, TICRR, TRAF1, SPRY4, GPR183, CHEK1, OAF, NETO1, ITPKB, ELOF1,
BLOC1S4, XRCC2, SSBP3, SAMD10, B4GALT5, ELANE, ATXN1, BCL2L11, BRCA2, FRMD4B, PPP2R5B, KIF11, DDIAS, PYGL, CDIP1, GPR176, CRY1, CHST15, SIRAL2, NOD2, SNAI1, DOK1, EIF4A3, FUT8, SLC2A1,
HK1, PRSS57, BIN2, CD151, DUSP1, SLC9A1, SLC30A1, NEK3, CAMK1, CIB1, TENT5A, PGAP6, UAP1L1, TOX2, SERPINI2, MAST4, ITGA4, EEIG1, PPBP, IRS2, CTSV, PLEKHA5, TST, RAB3D, ARG1,
HSPH1, SPINK2, MICAL2, BMAL1, WDR62, LTC4S, FERMT2, TLR1, RNASE6, PARVB, CD22, TCF4, ARPP21, YPEL1, QSOX1, ARAP2, FOLR2, AUTS2, VMP1, ACSM3, EXOC6B, SDK1, SUPT3H, TNRC18, RAB11FIP5,
FAM117A, TFRC, NATD1, PKN3, ARL4A, TIFA, TP53I11, NPM3, GPRIN1, KCTD15, CCN3, ECM2, ICOSLG, CEP128, CISH, INO80C, RNF141, KHDC1, NR3C1, ALG10, AOAH, FAM110A, KLF1, HSPA2, DTL,
ECE1, MEGF6, BACH2, CITED2, MEI1, ALAD, LYZ, KIF24, PCDH9, PHKG2, BAALC, TRIM38, PLK2, LRRC25, FIGNL1, NCAPG2, LIMD1, DHFR, ARHGAP42, MTX2, JMJD1C, LILRB5, POMGNT2, RETN, HCAR2,
ITIH3, FAXDC2, G0S2, MPO, CLSPN, FTH1, HSPD1, CST7, DTX4, EPHA7, FKBPL, NMT2, PCYT2, TICAM1, ORAI1, TMEM150A, RPL39L, CCL3L3, SORT1, HMBS, MNS1, SLC22A4, FCER1G, PTPN14, EID3,
ZGRF1, SCX, SPTBN1, SIPA1L2, GNAZ, MT2A, RGS18, SERTAD1, SIK1, ZFP28, GCLC, RCAN1, CPOX, ASPM, GSTCD, YPEL4, HES6, NOCT, PADI4, MCRIP2, HBQ1, CDC25A, FBXL4, JUN, NOTCH2,
MELTF, INSL3, CECR2, ESCO2, KATNAL1, C5AR1, COL5A1, LGMN, IRAG2, ACVR2B, RASSF10, PRORP, GCSAM, KANK2, ARRDC1, SPIB, DNASE2, MS4A3, SCD, ENO2, DHX32, ZNF318, STARD5, BRCA1, CCL28,
DENND10, ALDH7A1, EGFL7, CEP55, FSTL3, LGALS1, APBB1IP, SMC2, DPYSL2, THBS1, RAB44, KNL1, GRIK5, CHAF1B, GPR135, MT1X, MMP9, DUSP5, SDK2, FGFRL1, LILRA6, PLTP, CIT, JAML, TOP1MT,
ZFP3, CARHSP1, FLT3, TRH, COTL1, KCNK12, OGFRL1, EXO1, STK11, HEBP1, GMPR, PLAGL1, SSBP4, LILRA4, TRIM46, CMTM2, MXD1, TSPO, PSG9, RARA, TXN, HAGH, ZNF367, NRXN3, MCOLN1,
CTSD, BATF, SLAIN1, TTLL12, CAMK1D, SMAD2, SOCS2, DAAM1, SLC2A5, FKBP4, RELL2, TUBB4B, CDC6, MAPK12, RNASE2, GBP1, MFSD2B, MYLIP, GRAMD4, APOBEC3D, ANPEP, MLLT3, FGFR1, GINS1, CHAC1,
HAGHL, TRIM2, CORO6, DHFR2, PTPRJ, TNF, RTTN, SERPINB1, CCN2, PLAUR, SLC16A14, E2F7, MRTFB, ZC3H12D, RAB40C, CAMK2D, PHYH, CITED4, LEF1, PIGQ, RCL1, TOP2B, TRIB1, CMTM4, GMFB,
LGALS3BP, IRAK2, MYB, NLGN2, AKR1C3, TENM4, JMY, EPHB3, EFHD2, OCIAD2, GLDC, NDC80, SDHAF1, PIK3CG, CSRP2, LRP1, MYPOP, SLC2A6, PFDN2, SMO, ATP8B4, ADGRE1, MEST, CEACAM1, CD36,
NLRP12, CHURC1, NFE2L3, LCN10, SERHL2, RHD, CDK6, SNAI3, PAQR7, CYB5A, MILR1, EME1, ZNHIT2, PNMA1, TMEM217B, SPON2, PCCA, N4BP2, MEF2C, APOBEC3F, PUS10, CXXC5, SSH2, TOB1, CCL3L1,
GPR137B, KLHL21, TLCD5, MAN1A1, CDCA7, ZNF217, GRK3, MND1, DYNC2H1, ADRB2, NGFR, BCAT1, TMOD1, LRRC20, COX8C, CCDC85B, HNRNPLL, SERPINA1, PGLYRP1, WDR74, LRRC1, LRRC8C, NMB, NOXA1, TBC1D2,
TUBA1C, LRATD2, NUDT19, TNFSF9, GDE1, GLUL, PHACTR2, AKR1C1, TAPT1, IRAG1, LGALS3, MLC1, SERPINB6, METTL26, HAL, PTGS1, UBASH3B, CSF3R, PDGFA, CASP8AP2, HERPUD1, NHERF2, IGLL5, TUBB1, ACHE,
VAMP8, PYCR3, SESN2, KIRREL1, SH3RF3, APOBEC3G, ID2, NEMP2, HRK, PLEKHG1, HK3, CACNA2D2, CORO2A, HACE1, HCAR3, CD109, RANBP10, PLD4, TCL1A, CD84, LHFPL2, EZR, PDE4A, SYT11, EBF1,
CEBPA, SLC6A16, PSG3, CFAP119, SCHIP1, SLC43A1, CTTNBP2NL, ABHD11, BRME1, RITA1, DMC1, GOLM1, CPNE7, BANK1, RHOBTB3, FURIN, VCAN, TMEM236, CEP112, RAG1, ATM, WDFY3, STAT4, APOBEC3H, TMPRSS15,
SPNS3, PLBD1, GATA3, CCL3, PRAM1, OSCAR, LY6G5C, TTC38, CTU1, NME3, KIF16B, BMP2K, CCL17, TOR4A, PLCB2, CTSG, GLI3, ARL4D, IFIT2, NT5DC1, ERMAP, CTSA, DOK4, ID1, POU4F1,
MS4A6A, RGS1, DMTN, MNDA, TMCC2, PIP4K2A, IRF7, GCAT, TSPAN32, GCA, RILP, CDK14, NHLRC4, PACSIN3, ENDOG, LACTB, ATG2A, SLA2, SIGLEC11, DHRS7, AFDN, FCGR2A, DICER1, SYNE3, GRPEL1,
EXOSC4, E2F2, PLK4, CCL18, CCND3, RAD23A, CRIM1, MEF2A, BAG3, UBL3, HDHD2, NINJ1, TIMELESS, USP28, TMEM170B, DSG2, STOM, CCDC150, OTULINL, S100A11, RIDA, UGT3A1, PGD, MDM2, MAP1LC3A,
ZNF704, QRSL1, ALOX12, PDZK1IP1, ELL, PLBD2, LYN, GGT7, RAB5IF, ERLIN1, SAMSN1, GADD45G, HSPA5, KCNH2, ANXA1, C1QTNF4, F2R, MRPS34, LRP8, KDM6B, TOM1, B3GNT7, LCN6, NCAPG, RIPOR3,
PMEPA1, CORO7, PTPN7, CD63, RIN3, JAKMIP2, GBP2, ASAP2, LYL1, PIWIL4, MS4A6E, GINS2, FANCI, CTSZ, ABHD4, HDAC9, EBF4, PIMREG, GLIPR2, TMEM8B, FOSB, SCN4A, RASL11A, CMBL, CD14,
MAP3K8, PPFIBP2, AVPI1, MGAT3, GALNT3, RAD51AP1, KAZALD1, ABCC4, WIPI1, ZC3H12A, TOMM40L, FOLR3, FHL3, PSG7, USP20, ZNF423, MCM10, S100Z, ALDOA, LTBP3, IQGAP3, GALNT11, PSG4, CEACAM7, HSPA1A,
IER5L, SLC7A7, TMEM217, GABPA, CDC34, BSG, DUSP26, SIGLEC15, NAPRT, ELMOD2, PDE9A, PLVAP, PCLO, CBLN3, AASS, NID2, NHERF1, MOB3B, NEU1, PNP, LOXHD1, INSR, GINS3, CD300LF, ZNF438,
PRR5, MYO7B, KCTD11, TPRN, RAB20, GBP3, CYSTM1, RAB31, MTMR4, MRPL12, NOL4L, AFF3, PTGDR, UHRF1, LRRK2, DNPH1, JUNB, CD244, IRF5, DPM3, PTCH1, IL2RB, PXN, PSG1, PNKD,
PON2, NAV1, RIMS3, CD83, PLAG1, TMEM216, TESPA1, ISOC2, TYMS, NRIP1, RAPGEF5, ANXA9, GALE, TRAF3, SGSH, OASL, UBE2E3, AKR1C4, LTF, MYO1B, EMILIN2, DEFA5, CLIP4, MSI2, FAM124B,
SRGN, CCDC159, MTUS2, TYROBP, NAT14, BLVRA, GRINA, TTC9, AKR1C2, EXT1, LILRA2, KEL, CDKN1C, SCO2, PRR22, LILRA1, MMS22L, PODXL2, MAP2K7, RNF144B, NR2F6, SOCS1, KIF26A, NT5M, PRXL2A,
FCN1, CKAP2L, USP43, PLPPR2, DYRK1B, PARP2, LYSMD2, LILRB2, SYNJ2BP, APP, ISYNA1, MAFB, DDIT3, RIN2, OVCH2, NECTIN1, ZBP1, RGS2, SLC36A1, PCDHGB7, REEP3, AGL, B3GNT5, EHD1, RECK,
VPREB1, SIGLEC16, RHPN1, IFRD1, CREG1, SUN1, GADD45B, DIAPH3, TOP2A, BLVRB, LSM10, MYO10, SOCS3, ZNF219, FOSL1, GRID2IP, ABHD5, HYAL3, ZNF469, MME, TEP1, ALAS1, SGCB, SERHL, AFAP1L2,
BICDL1, APOLD1, RUNX3, NIPSNAP3B, PRR5L, HABP4, SEMA4C, ELOVL6, WDR49, DENND10P1, NEIL1, SLC6A6, PSG6

Gene list: PMC8787225-Data Sheet 1.xlsx-STable 2 DEG-Supplementary Table 2 1150 Up- And Down-Regulated Differential Expressed Genes Upon GATA2 Activation
Study: PMC8787225
